Organism: Danio rerio
Source: Gene Ontology annotations
Aspect: biological process
Evidence codes: IBA biological aspect of ancestor

Genes annotated directly: involved in, IBA (11):
c1ql1 c1ql1l2 cbln11 c1ql4a cbln20 cbln12 si:dkeyp-74b6.2 cbln17 si:dkeyp-110c7.4 c1ql2 c1ql3a

GO term: trans-synaptic signaling, modulating synaptic transmission
Cell-cell signaling between presynapse and postsynapse, across the synaptic cleft, that modulates the synaptic transmission properties of the synapse.
Identifier: GO:0099550
Parent terms: is a modulation of chemical synaptic transmission; is a trans-synaptic signaling
